hypertrophic cardiomyopathy 8
Xenopus laevis, Alliance of Genome Resources disease annotations

A familial hypertrophic cardiomyopathy that has material basis in homozygous or heterozygous mutation in the MYL3 gene.

Identifier: DOID:0110314
Synonyms: cardiomyopathy, familial hypertrophic, 8; cardiomyopathy hypertrophic mid-left ventricular chamber type 1; CMH8
Parent terms: is a familial hypertrophic cardiomyopathy
Evidence codes: IEA electronic annotation

Associated genes (2):
- myl3.L (myosin light chain 3 L homeolog): implicated via orthology, IEA based on MYL3 (Hsa)
- myl3.S (myosin light chain 3 S homeolog): implicated via orthology, IEA based on MYL3 (Hsa)
